Organism: Homo sapiens
Source: Enrichr library Rare Diseases AutoRIF Gene Lists
Set type: genes associated with a disease
Resource: https://amp.pharm.mssm.edu/geneshot/

Genes (123):
- ANG (angiogenin)
- APC (APC regulator of Wnt signaling pathway)
- ARNT (aryl hydrocarbon receptor nuclear translocator)
- ATM (ATM serine/threonine kinase)
- ATRX (ATRX chromatin remodeler)
- BAP1 (BRCA1 associated deubiquitinase 1)
- BRCA1 (BRCA1 DNA repair associated)
- BRCA2 (BRCA2 DNA repair associated)
- CA9 (carbonic anhydrase 9)
- CAD (carbamoyl-phosphate synthetase 2, aspartate transcarbamylase, and dihydroorotase)
- CASP3 (caspase 3)
- CASP8 (caspase 8)
- CCND1 (cyclin D1)
- CD34 (CD34 molecule)
- CDC73 (cell division cycle 73)
- CDH1 (cadherin 1)
- CDK4 (cyclin dependent kinase 4)
- CDKN1A (cyclin dependent kinase inhibitor 1A)
- CDKN1B (cyclin dependent kinase inhibitor 1B)
- CDKN2A (cyclin dependent kinase inhibitor 2A)
- CEACAM5 (CEA cell adhesion molecule 5)
- CGA (glycoprotein hormones, alpha polypeptide)
- CTNNB1 (catenin beta 1)
- CUL2 (cullin 2)
- CXCL12 (C-X-C motif chemokine ligand 12)
- CXCR4 (C-X-C motif chemokine receptor 4)
- DAXX (death domain associated protein)
- EGF (epidermal growth factor)
- EGFR (epidermal growth factor receptor)
- EGLN1 (egl-9 family hypoxia inducible factor 1)
- EGLN2 (egl-9 family hypoxia inducible factor 2)
- EGLN3 (egl-9 family hypoxia inducible factor 3)
- ELL (elongation factor for RNA polymerase II)
- EPAS1 (endothelial PAS domain protein 1)
- EPCAM (epithelial cell adhesion molecule)
- EPO (erythropoietin)
- EPOR (erythropoietin receptor)
- ERG (ETS transcription factor ERG)
- FAP (fibroblast activation protein alpha)
- FH (fumarate hydratase)
- FHIT (fragile histidine triad diadenosine triphosphatase)
- FLCN (folliculin)
- GAN (gigaxonin)
- GFAP (glial fibrillary acidic protein)
- HGF (hepatocyte growth factor)
- HIF1A (hypoxia inducible factor 1 subunit alpha)
- HIF1AN (hypoxia inducible factor 1 subunit alpha inhibitor)
- HIF3A (hypoxia inducible factor 3 subunit alpha)
- HP (haptoglobin)
- IGF1R (insulin like growth factor 1 receptor)
- JAK2 (Janus kinase 2)
- JUNB (JunB proto-oncogene, AP-1 transcription factor subunit)
- KDR (kinase insert domain receptor)
- KIT (KIT proto-oncogene, receptor tyrosine kinase)
- KRAS (KRas proto-oncogene, GTPase)
- MDM2 (MDM2 proto-oncogene)
- MEN1 (menin 1)
- MIB1 (MIB E3 ubiquitin protein ligase 1)
- MITF (melanocyte inducing transcription factor)
- MKI67 (marker of proliferation Ki-67)
- MSC (musculin)
- MTOR (mechanistic target of rapamycin kinase)
- MYB (MYB proto-oncogene, transcription factor)
- MYC (MYC proto-oncogene, bHLH transcription factor)
- NF1 (neurofibromin 1)
- NF2 (NF2, moesin-ezrin-radixin like (MERLIN) tumor suppressor)
- NODAL (nodal growth differentiation factor)
- NSF (N-ethylmaleimide sensitive factor, vesicle fusing ATPase)
- PAX2 (paired box 2)
- PAX8 (paired box 8)
- PBRM1 (polybromo 1)
- PCNA (proliferating cell nuclear antigen)
- PDGFB (platelet derived growth factor subunit B)
- PDGFRB (platelet derived growth factor receptor beta)
- PGD (phosphogluconate dehydrogenase)
- PGLS (6-phosphogluconolactonase)
- PKD1 (polycystin 1, transient receptor potential channel interacting)
- PKD2 (polycystin 2, transient receptor potential cation channel)
- PKHD1 (PKHD1 ciliary IPT domain containing fibrocystin/polyductin)
- PLAGL1 (PLAG1 like zinc finger 1)
- POLE (DNA polymerase epsilon, catalytic subunit)
- POMC (proopiomelanocortin)
- PRCC (proline rich mitotic checkpoint control factor)
- PRKN (parkin RBR E3 ubiquitin protein ligase)
- PTEN (phosphatase and tensin homolog)
- PTER (phosphotriesterase related)
- PTGS2 (prostaglandin-endoperoxide synthase 2)
- PTH (parathyroid hormone)
- RAF1 (Raf-1 proto-oncogene, serine/threonine kinase)
- RASSF1 (Ras association domain family member 1)
- RB1 (RB transcriptional corepressor 1)
- RBX1 (ring-box 1)
- RET (ret proto-oncogene)
- RHO (rhodopsin)
- SDHA (succinate dehydrogenase complex flavoprotein subunit A)
- SDHAF2 (succinate dehydrogenase complex assembly factor 2)
- SDHB (succinate dehydrogenase complex iron sulfur subunit B)
- SDHC (succinate dehydrogenase complex subunit C)
- SDHD (succinate dehydrogenase complex subunit D)
- SETD2 (SET domain containing 2, histone lysine methyltransferase)
- SKP1 (S-phase kinase associated protein 1)
- SLC2A1 (solute carrier family 2 member 1)
- SMAD4 (SMAD family member 4)
- SP1 (Sp1 transcription factor)
- SRC (SRC proto-oncogene, non-receptor tyrosine kinase)
- SRI (sorcin)
- TAT (tyrosine aminotransferase)
- TFE3 (transcription factor binding to IGHM enhancer 3)
- TFEB (transcription factor EB)
- THBS1 (thrombospondin 1)
- THRB (thyroid hormone receptor beta)
- TMEM127 (transmembrane protein 127)
- TNF (tumor necrosis factor)
- TP53 (tumor protein p53)
- TSC1 (TSC complex subunit 1)
- TSC2 (TSC complex subunit 2)
- TYR (tyrosinase)
- VBP1 (VHL binding protein 1)
- VEGFA (vascular endothelial growth factor A)
- VHL (von Hippel-Lindau tumor suppressor)
- VIM (vimentin)
- VIP (vasoactive intestinal peptide)
- WT1 (WT1 transcription factor)

Set: Von Hippel-Lindau syndrome
